Organism: Homo sapiens
Source: Probes & Drugs

Targets (4):
- HDAC1 (histone deacetylase 1): cellular pActivity 6.52
- HDAC6 (histone deacetylase 6): cellular pActivity 8.42
- HDAC2 (histone deacetylase 2): cellular pActivity 6.52
- HDAC8 (histone deacetylase 8): cellular pActivity 6.7

Compound: PD083526
